Gene set: PMC8722291-12943 2021 1476 MOESM1 ESM.docx-6-Table S6 The Mass Spectrum Of Proteins After circRNA Pull Down
Species: Homo sapiens
Database: Enrichr library Rummagene signatures
Study: PMC8722291
Set type: gene sets mined from supplementary tables of open-access papers
Resource: https://rummagene.com/

Labelled down (10):
- CAP1 (cyclase associated actin cytoskeleton regulatory protein 1)
- DBNL (drebrin like)
- DDX6 (DEAD-box helicase 6)
- EIF5 (eukaryotic translation initiation factor 5)
- FKBP4 (FKBP prolyl isomerase 4)
- GRB7 (growth factor receptor bound protein 7)
- GSR (glutathione-disulfide reductase)
- PTK2 (protein tyrosine kinase 2)
- SLC2A1 (solute carrier family 2 member 1)
- UGP2 (UDP-glucose pyrophosphorylase 2)
